Organism: Rattus norvegicus
Source: Gene Ontology annotations
Aspect: biological process
Evidence codes: IBA biological aspect of ancestor; IDA direct assay; IEA electronic annotation; IMP mutant phenotype; ISO sequence orthology; ISS sequence or structural similarity

Genes annotated directly (4):
- Ada: acts upstream of or within, ISO | involved in, IMP PMID:30269308; ISS; IBA; IEA; 1 more
- Urad (ureidoimidazoline (2-oxo-4-hydroxy-4-carboxy-5-) decarboxylase): involved in, ISO
- Urah (urate (5-hydroxyiso-) hydrolase): involved in, IEA
- Xdh (xanthine dehydrogenase): acts upstream of or within, IDA PMID:1619276 | involved in, IDA PMID:1619276; IEA; ISO

GO term: adenosine catabolic process
The chemical reactions and pathways resulting in the breakdown of adenosine, adenine riboside, a ribonucleoside found widely distributed in cells of every type as the free nucleoside and in combination in nucleic acids and various nucleoside coenzymes.
Identifier: GO:0006154
Synonyms: adenosine breakdown; adenosine catabolism; adenosine degradation
Parent terms: is a adenosine metabolic process; is a purine ribonucleoside catabolic process
